Waist-Hip Ratio
Homo sapiens, Enrichr library PhenGenI Association 2021

Set type: genes mapped to variants associated with a trait
Resource: https://www.ncbi.nlm.nih.gov/gap/phegeni

Genes (473):
KIF13B, RPL29P18, TRIM66, MTND2P8, LINC01019, PSMC1P12, IL12A, IL6, HFM1, EVA1A, NYAP2, CHD1L, ZMAT4, LINC00499, PRSS54, TRAPPC2P2, SEPTIN11, CNTNAP5, LINC00320, OR10V7P, MIR4778, ITGBL1, RPL21P17, YWHAQP1, PCNX2,
MAML2, PAQR4, ZNF423, LINC01512, RNA5SP234, PTHLH, LOC102724541, RPL9P20, KCNH2, SYF2, COBLL1, DOK5, PBRM1, EYA2, TTC7B, NUDT7, IMPG1, RPL12P4, UBE2CP4, MACROD2, GLUD1P5, UNC5CL, RPL26P26, SH3BP5, RPL5P6,
FTH1P22, TMCC2, TMEM108, CPEB4, MIR4425, MTND3P7, KCNT2, NECTIN2, HYMAI, MIR802, NOCT, SUCLA2, RPL7AP28, SF3B5, ADAMTS9-AS2, OR51I2, EPB41L4A, RPL34P19, TPT1P14, TNFAIP8, MATCAP2, FBXO33, HIGD1AP18, NTRK2, CASC9,
WRN, TCEA2, GREM1, TARS2P1, PKIA, RBPJ, SEPTIN2P1, BIN1, MED20, VCPKMT, ZNF521, RPL27AP8, LRP1B, LINC01122, PITX1-AS1, IRX2-DT, DPPA2P3, BARX1, GPC6-AS1, EDDM3A, LINC01599, DPY19L2, PHACTR3, CTNNA2, CIBAR2,
GRID1, ZNF664-FAM101A, PEPD, RFX7, PNLDC1, PKMYT1, GSTM5P1, GDF5, PLB1, DNMT3AP1, KCNJ12, KRT18P54, BCAM, LBX1-AS1, KRT18P33, FLRT1, TAFA5, MIR5000, OPA1-AS1, LOC101929210, CASC20, FGFR4, AGA, HAUS4P1, INTS4,
MTSS1, MACROD1, HTATIP2, PPARG, LINC01098, RPL31P15, KLF13, GAPDHP57, BNIP3P27, HOXC12, AKAP12, EZH2P1, GORAB, MSC, MIR29A, KLF14, LOC101927797, COL4A1, NFKBIZ, RNA5SP173, FTO, TUBB3P2, PEMT, MYH11, CKAP2L,
RNA5SP56, PROC, EIF3EP3, UBXN2B, TOB1, ERCC3, LY86, GMDS, STARD13, NUAK2, SNX10, GGTA2P, HOXC13, PITRM1, CMIP, PTPDC1, KIF5B, TSN, LINC00701, LOC101927419, METTL8, ATP5MFP5, DAB2, MTHFD2P4, RPL21P16,
NMU, ERCC4, GAPDHP56, CPNE8, LINC00644, PLA2G2E, DYRK1A, RPL23AP39, TUBB6P1, GPC6, NAP1L4P3, SMAD6, MIAT, LRFN2, LINC00290, MIR6072, RPL9P19, NACAP2, KCTD12, ADGRL4, SYN2, RBM24, PCSK6, HMBOX1, TBX15,
PACRG, NDE1P1, SLC44A1, ATP5F1AP4, MIR4783, PLAUR, NPAP1P6, EEF1A1P35, MTND5P21, RPS3AP49, KLF3P2, HMGA1, PCDH7, ZDHHC2, EEF1A1P14, ADAMTS18, DYNLRB2, ADAMTS1, AJAP1, BMP2, LOC101927432, ALPI, PLEKHG6, RPS3AP50, EEF1B2P2,
ATF7IP2, MAPRE1P2, LIPC, LMO7DN, STC1, TMCC1, MIR1251, NT5DC2, CFAP53P1, LOC101929161, CEBPA-DT, MAP1LC3B2, ERP29P1, TOPORSLP, SHISA9, HOXA11-AS, KCTD14, ZFAND2A, LINGO1, PLEKHF2, HSP90AA6P, RPL12P40, VWDE, MGMT, SPRING1,
VAV3, CRISPLD1, PLXND1, CNTNAP2, RPS17P5, SPTSSA, ACOT13, OR51I1, ETAA1, LDLR, STXBP6, FTH1P5, TLE1, TOMM22P4, JAKMIP1, ZBTB7B, NKX2-6, LINC00642, RP1, ZC3H11B, FABP6, FTLP7, MIR4431, GPC5-AS1, RPL21P55,
LINC00898, VEGFA, ZNF863P, ASAP2, HMGN1P22, MIR3659, MRPS33P4, RPS20P1, BCL2, RAMP1, CAMK1G, MRPS30, NRXN3, CADM1, KCNAB1, PSAT1P4, ZNRF3, GAPDHP68, PTPRR, FRZB, FOXP2, HMGB3P3, MIR5702, MIR4417, ZNF385D,
HMGXB4, HNRNPA1P4, TOB1-AS1, FAM13A, MIR135A2, RREB1, HMGN2P6, TENM2, OTUD4P1, AADACL4, EDDM3B, CYCSP55, LOC101929231, MICU3, PNPLA1, RPL28P4, CSMD3, RPL23P3, NEB, CNTN5, ABCA1, ITPR2, PLUT, SNRPCP18, ZNF831,
IWS1, MOSPD2, UBL5P1, TLE4, SFXN2, AFG2A, LINC00880, RALYL, SIK3, SMARCAD1, MIR148A, RPL10P11, KRT18P24, MIR4662B, LINC00613, MAF, BTRC, DDX18, NISCH, ANLN, MCPH1, IMPDH1P7, NAMPT, RNF13, MC4R,
IMPDH1P11, SMARCA4, LOC101927023, QPCTL, GINS3, HOXA11, BTF3P7, CBLN2, GABPB1, OR13F1, MIR205, LRP12, PPP1R2P2, MIR6082, GYPC, CCDC92, TSEN2, PRKAB2, MIR924HG, RIMKLBP2, SLC28A3, IL12A-AS1, HECTD4, GNG5P5, STOML3,
RPP40P2, BPGM, UBA52P1, FRMD3, KCTD9P6, PIEZO1P1, CYYR1, IRGC, RPS3AP1, JAM3, UBE2F, MAS1, DPH6-DT, PLA2R1, RPL23AP54, SFRP1, HSPA8P5, SCG5, MIR615, DBX1, SCFD2, EGLN3, GTSCR1, NRG2, RPL23P9,
MIR3150A, CASC17, ECEL1, SSPN, NPTN, MTND2P21, PWWP2A, ITGB3, ISCA2P1, OPCML, KIF21A, WARS2, GSE1, SIPA1L2, UQCC5, KCNJ6, DNM3, RPL19P9, LINC00900, ANKRD26P2, BET1, HLA-DRA, CYP27C1, BBX, CSPG4P13,
STMND1, BTNL2, TLK1, CALCRL, SEMA6D, N4BP3, LOC101929615, KCTD8, SIRPA, RPL5P33, MYL4, PAMR1, UNCX, PTGFRN, RNU7-88P, NXPE2, FGF10-AS1, XKR4, LOC100506236, C5orf67, ARHGAP12, ICE1, DCST2, SLC1A3, LRFN5,
FYN, ZNF208, RSPO3, EDN3, SPAG9, CALM2P1, TAF15, SLC20A1, TOMM40, LY86-AS1, PGBD3P2, HOXC5, ZPLD1, MIR3201, HOXC4, NSD1, OSBPL9P4, MYO7B, DCAF13P1, CCND3, AOC1, YIPF7, CCDC91
